Disease: lymphatic system disease
Species: Saccharomyces cerevisiae S288C
Database: Alliance of Genome Resources disease annotations
Description: An immune system disease that is located in the lymphatic system.
Identifier: DOID:75
Synonyms: disease of lympoid system; disorder of lymphatic system; disorder of lymph node and lymphatics; disorder of lymphoid system; lymphangiopathy; lymphatic disease
Parent terms: is a immune system disease; is a Hemic and Lymphatic Diseases
Child terms with annotated genes: lymphatic system cancer (85); lymphoproliferative syndrome (103); splenic disease (9); histiocytosis (10); lymphedema (4); thymus gland disease (1); Lymphatic Abnormalities (20); lymph node disease (7)
Evidence codes: IEA electronic annotation

Associated genes (18):
- CYC7 (cytochrome c isoform 2): implicated via orthology, IEA based on CYCS (Hsa)
- ABF2 (DNA-binding protein ABF2): marker via orthology, IEA based on Hmgb1 (Rno)
- PKH1 (serine/threonine protein kinase PKH1): marker via orthology, IEA based on PDPK1 (Hsa)
- TEP1 (putative phosphatidylinositol-3,4,5-trisphosphate 3-phosphatase): marker via orthology, IEA based on PTEN (Hsa)
- SOD2 (superoxide dismutase SOD2): marker via orthology, IEA based on SOD2 (Hsa)
- YNK1 (nucleoside diphosphate kinase): marker via orthology, IEA based on NME1 (Hsa), NME2 (Hsa)
- YLR179C (uncharacterized protein): marker via orthology, IEA based on PEBP1 (Hsa)
- RHO1 (Rho family GTPase RHO1): marker via orthology, IEA based on RHOA (Hsa)
- PKH2 (serine/threonine protein kinase PKH2): marker via orthology, IEA based on PDPK1 (Hsa)
- TSC11 (TORC2 complex subunit TSC11): marker via orthology, IEA based on RICTOR (Hsa)
- MUP1 (Mup1p): marker via orthology, IEA based on SLC7A5 (Hsa)
- OGG1 (8-oxoguanine glycosylase OGG1): implicated via orthology, IEA based on OGG1 (Hsa)
- FKH1 (forkhead family transcription factor FKH1): marker via orthology, IEA based on FOXA1 (Hsa)
- SWT21 (Swt21p): marker via orthology, IEA based on WRAP53 (Hsa)
- TFS1 (Tfs1p): marker via orthology, IEA based on PEBP1 (Hsa)
- MSH2 (mismatch repair ATPase MSH2): marker via orthology, IEA based on MSH2 (Hsa)
- EST2 (telomerase reverse transcriptase): marker via orthology, IEA based on TERT (Hsa)
- CYC1 (cytochrome c isoform 1): implicated via orthology, IEA based on CYCS (Hsa)

Further genes annotated to more specific terms (141):
- BDF1 (chromatin-binding protein BDF1)
- KSS1 (mitogen-activated serine/threonine-protein kinase KSS1)
- IKI3 (Elongator subunit IKI3)
- MAD1 (coiled-coil domain-containing protein MAD1)
- PKC1 (protein kinase C)
- AAH1 (adenine deaminase)
- AQY1 (Aqy1p)
- NUP100 (FG-nucleoporin NUP100)
- SMF3 (putative divalent metal ion transporter SMF3)
- RRP4 (exosome non-catalytic core subunit RRP4)
- NCR1 (sphingolipid transporter)
- GTT2 (glutathione transferase GTT2)
- SSO1 (syntaxin)
- SSA3 (Hsp70 family ATPase SSA3)
- DFR1 (dihydrofolate reductase)
- HMX1 (Hmx1p)
- GTR2 (Gtr2p)
- HXK2 (hexokinase 2)
- CYC8 (transcription regulator CYC8)
- RPL11B (60S ribosomal protein uL5 RPL11B)
- RAD10 (DNA repair protein RAD10)
- YKE4 (Zn(2+) transporter YKE4)
- FUS3 (mitogen-activated serine/threonine-protein kinase FUS3)
- HHO1 (histone H1)
- SET2 (histone methyltransferase SET2)
- OST6 (dolichyl-diphosphooligosaccharide--protein glycotransferase)
- SAS3 (histone acetyltransferase)
- ACS2 (acetate--CoA ligase ACS2)
- TDH1 (glyceraldehyde-3-phosphate dehydrogenase (phosphorylating) TDH1)
- OST3 (dolichyl-diphosphooligosaccharide--protein glycotransferase OST3)
- RAD3 (TFIIH/NER complex ATP-dependent 5'-3' DNA helicase subunit RAD3)
- DOT1 (histone methyltransferase DOT1)
- MSN5 (karyopherin MSN5)
- JHD1
- NUP2 (nucleoporin NUP2)
- SEC61 (translocon subunit SEC61)
- SSA1 (Hsp70 family ATPase SSA1)
- MEC1 (protein kinase MEC1)
- HIR1 (Hir1p)
- BAS1 (Bas1p)
- STE6 (ATP-binding cassette a-factor transporter STE6)
- BIG1 (Big1p)
- RAD57 (putative DNA-dependent ATPase RAD57)
- YJR096W (aldo-keto reductase superfamily protein)
- DCK1 (guanine nucleotide exchange factor DCK1)
- FUN26 (nucleoside transmembrane transporter FUN26)
- ESBP6 (Esbp6p)
- EMP70 (Emp70p)
- MYO2 (myosin 2)
- PGI1 (glucose-6-phosphate isomerase)
- ALD4 (aldehyde dehydrogenase (NADP(+)) ALD4)
- CUP9 (Cup9p)
- RFX1 (Rfx1p)
- TRE2 (putative zinc metalloprotease)
- ACT1 (actin)
- SSA4 (Hsp70 family chaperone SSA4)
- RPS15 (40S ribosomal protein uS19 RPS15)
- MRPL10 (mitochondrial 54S ribosomal protein uL15m MRPL10)
- NUP116 (FG-nucleoporin NUP116)
- SSO2 (syntaxin)
- PRE3 (proteasome core particle subunit beta 1)
- PTP1 (tyrosine protein phosphatase PTP1)
- APL1 (Apl1p)
- SME1 (mRNA splicing protein SME1)
- YKU80 (ATP-dependent DNA helicase YKU80)
- TSC10 (3-dehydrosphinganine reductase)
- YGR127W (uncharacterized protein)
- TDH2 (glyceraldehyde-3-phosphate dehydrogenase (phosphorylating) TDH2)
- VPS70 (putative zinc metalloprotease)
- GLT1 (glutamate synthase (NADH))
- RAD54 (DNA-dependent ATPase RAD54)
- SSH1 (Ssh1p)
- UFD1 (polyubiquitin-binding protein UFD1)
- EMI2 (putative glucokinase)
- HIR2 (Hir2p)
- CDC21 (thymidylate synthase)
- TEL1 (DNA-binding protein kinase TEL1)
- CBF5 (pseudouridine synthase CBF5)
- HRD3 (ubiquitin ligase complex subunit HRD3)
- RAT1 (ssRNA exonuclease RAT1)
- FRE7 (putative ferric-chelate reductase)
- CTP1 (Ctp1p)
- STT4 (1-phosphatidylinositol 4-kinase STT4)
- TRS130 (transport protein particle complex II subunit TRS130)
- VMA21 (Vma21p)
- PPN1 (endopolyphosphatase)
- MRX20 (Mrx20p)
- SEC1 (Sec1p)
- GCY1 (glycerol 2-dehydrogenase (NADP(+)) GCY1)
- STE4 (G protein subunit beta)
- YCF1 (ATP-binding cassette glutathione S-conjugate transporter YCF1)
- NPC2 (sterol transporter)
- MYO4 (myosin 4)
- KEX2 (kexin KEX2)
- GLC7 (type 1 serine/threonine-protein phosphatase catalytic subunit GLC7)
- SPO20 (Spo20p)
- ALD6 (aldehyde dehydrogenase (NADP(+)) ALD6)
- TMN2 (Tmn2p)
- RPL10 (60S ribosomal protein uL16 RPL10)
- ALD5 (aldehyde dehydrogenase (NAD(P)(+)) ALD5)
- KIP1 (Kip1p)
- SMF1 (divalent metal ion transporter SMF1)
- BDF2 (Bdf2p)
- NHP6A (high-mobility group nucleosome-binding protein)
- NUP145 (nucleocytoplasmic transporter NUP145)
- RPL5 (60S ribosomal protein uL18 RPL5)
- APL2 (Apl2p)
- TDH3 (glyceraldehyde-3-phosphate dehydrogenase (phosphorylating) TDH3)
- SSA2 (Hsp70 family chaperone SSA2)
- TSR1 (small subunit rRNA maturation protein TSR1)
- SMF2 (divalent metal ion transporter SMF2)
- CIN8 (kinesin motor protein CIN8)
- PUT1 (proline dehydrogenase)
- MRL1 (Mrl1p)
- GLR1 (glutathione-disulfide reductase GLR1)
- DIS3 (exosome catalytic subunit DIS3)
- MCM1 (transcription factor MCM1)
- ACS1 (acetate--CoA ligase 1)
- CTS2 (putative chitinase)
- BLM10 (proteasome activator BLM10)
- LHS1 (Hsp70 family chaperone LHS1)
- RPD3 (histone deacetylase RPD3)
- MHT1 (S-adenosylmethionine-homocysteine S-methyltransferase MHT1)
- MET12 (methylenetetrahydrofolate reductase (NAD(P)H) MET12)
- CDC45 (DNA replication initiation factor CDC45)
- MET13 (methylenetetrahydrofolate reductase (NAD(P)H) MET13)
- VMA2 (H(+)-transporting V1 sector ATPase subunit B)
- HAM1 (nucleoside triphosphate pyrophosphohydrolase HAM1)
- RPL11A (60S ribosomal protein uL5 RPL11A)
- RDH54 (DNA-dependent ATPase RDH54)
- HDA1 (histone deacetylase HDA1)
- GRE3 (trifunctional aldehyde reductase/xylose reductase/glucose 1-dehydrogenase (NADP(+)))
- YUH1 (ubiquitin-specific protease YUH1)
- TRM2 (tRNA (uracil(54)-C(5))-methyltransferase)
- GLK1 (glucokinase)
- YPR1 (trifunctional aldehyde reductase/carbonyl reductase (NADPH)/glucose 1-dehydrogenase (NADP(+)) YPR1)
- ADK2 (adenylate kinase ADK2)
- DNL4 (DNA ligase (ATP) DNL4)
- HXK1 (hexokinase 1)
- ADP1 (putative ATP-dependent permease ADP1)
- NGK1 (hexokinase)
